Organism: Homo sapiens
Source: Gene Ontology annotations
Aspect: molecular function
Evidence codes: EXP inferred from experiment; IBA biological aspect of ancestor; IDA direct assay; IEA electronic annotation; IMP mutant phenotype; ISS sequence or structural similarity; TAS traceable author statement

Genes annotated directly (5):
- EBP: enables, EXP PMID:10391218; EXP PMID:10391219; IDA PMID:10391219; IMP PMID:10391219; 2 more
- GSTA1 (glutathione S-transferase alpha 1): enables, IDA PMID:11152686; IEA
- GSTA3 (glutathione S-transferase alpha 3): enables, IEA
- HSD3B1: enables, TAS PMID:1401999; IEA; ISS PMID:1944309
- HSD3B2: enables, IDA PMID:1944309; IMP PMID:25322271; IEA

GO term: steroid Delta-isomerase activity
Catalysis of the reaction: a 3-oxo-delta(5)-steroid = a 3-oxo-delta(4)-steroid.
Identifier: GO:0004769
Synonyms: steroid D-isomerase activity
Parent terms: is a intramolecular oxidoreductase activity, transposing C=C bonds
